# Fundus Albipunctatus

Organism: Homo sapiens
Source: Comparative Toxicogenomics Database

Marker or mechanism genes (4):
- PRPH2 (peripherin 2): OMIM 136880
- RDH5 (retinol dehydrogenase 5): PMID 18048336, 25526675
- RHO (rhodopsin): PMID 8554077
- RLBP1 (retinaldehyde binding protein 1): OMIM 136880

Identifier: MESH:C562733
